# FOXO6 (forkhead box O6)

Organism: Homo sapiens
Source: ChEA3 tissue library, colon
Content: genes co-expressed with the factor in samples of this tissue

Co-expressed genes (300):
ZNF728, HOXB4, CTD-2554C21.1, H3-7, SYCE2, MC5R, SEPHS1P6, SNX25P1, RP5-892F13.2, RP11-130L8.3, THUMPD3P1, CNOT6LP1, RP11-566K19.5, OR6R2P, FCRLB, BANF1P3, AC078899.1, RP11-51L5.7, RPL6P27, EEF1A1P31, SHMT1P1, BLZF2P, CTD-2158P22.1, RP11-270C12.3, GDF10,
RPS10P3, NPAS4, RP1-313L4.4, THAP8, SOX15, NF1P9, SUMO4, RP11-231C18.3, GPX1P2, C19orf44, KCNA2, RPS7P11, FOXD3, KCND1, RPL21, RP11-174O3.3, TEX101, NPM1P29, KLHL26, SYNGR3, GNAQP1, SLC2A3P4, RP11-446E9.1, CTC-359D24.3, KCTD7,
RNASE10, LVRN, RPS7P1, RSL24D1P1, AC002310.11, AL049829.1, SSR4P1, TUBE1, KCNAB1, PROCA1, C8orf58, TSSK3, SETP5, FAM120A2P, RP11-61N20.3, SNHG33, EEF1A1P6, PCDHB10, ZNF449, LURAP1, BRD7P4, TAF6L, MAP3K14, LIPT2, FAM27E3,
RANBP1, SUGT1P1, TRO, STON1-GTF2A1L, CTXN1, OSR2, LRRC42, LINC02693, NOP58, OLFM2, RPL23A, TMEM86A, CA11, BLTP3A, CHRNB1, SEMA6C, ZNF579, ANKRD33B, GTF2IRD2P1, ADAMTS17, RP11-492D6.3, SRL, CSDC2, ZNF274, TCEANC,
SNAP47, CUX2, ZNF699, ADAMTS8, AC069368.3, EMC3-AS1, DKC1, RP11-15J10.1, SPINDOC, TCAM1P, MPP2, UBAP2, NUDT17, AC006033.22, VXN, MICE, CDC5L, NKX3-2, ARVCF, RPL13AP25, MDGA1, TRIM58, CD200R1, RP11-473P24.2, RPL21P122,
TENT5B, GOLGA8J, HSPB7, ELP6, NFRKB, CTPS1, KLF15, DOK6, CLPB, FSD2, GNL1, FRMPD1, SOX12, CAND2, PEAK3, NOP56, RBMX, NTMT1, IFT56, RP11-701H24.9, ELP1, CTD-2579N5.4, RP11-100N3.2, CTD-2533K21.1, SETDB1,
RP11-164O23.5, AC127391.3, RP11-686N4.1, AC007557.5, RP5-837O21.8, CTD-2230M5.1, TRAPPC2P7, MRPS5P4, RP11-5C23.4, RP11-541G7.4, RP11-467L19.6, RP13-526J3.1, ZNF519P2, AB019438.66, AC004866.1, AC005042.1, AC005176.1, AC005176.3, AC006133.3, AC006499.9, AC007274.5, AC007322.5, AC008622.1, AC008641.1, AC009121.1,
AC010154.2, AC010518.3, AC011380.1, AC012363.1, AC015818.6, AC016734.1, AC018902.1, AC022210.1, AC023274.4, AC026449.1, AC055866.1, AC063956.1, AC063956.2, AC069157.1, AC069499.1, AC073130.2, AC097463.2, AC098784.1, AC104581.1, AC105009.1, AC137675.1, AF196972.10, AL049872.1, AL135842.1, AL138751.1,
AL158839.1, AL162426.1, AL356135.1, AP000350.8, AP001888.1, BTG4P1, CDY12P, CDY13P, CDY15P, CDY8P, CH17-184J24.2, CH17-184J24.3, CH17-184J24.4, CH17-184J24.5, CH17-220P3.1, CH17-220P3.2, CH17-220P3.3, CH17-223I5.7, CR759815.1, CR847794.1, CT476828.1, CT476828.10, CT476828.12, CT476828.13, CT476828.14,
CT476828.15, CT476828.16, CT476828.17, CT476828.18, CT476828.19, CT476828.2, CT476828.23, CT476828.24, CT476828.25, CT476828.3, CT476828.4, CT476828.6, CT476828.7, CT476828.8, CT476828.9, CTA-125H2.3, CTD-2057D4.2, CTD-2151L9.2, CTD-2194M22.1, CTD-2526L21.2, CTD-3093M3.1, CYP3A137P, CYP3A54P, DEFB105B, DEFB113,
DNAJC19P2, FAM90A22, GNG5P1, GPM6BP1, GPM6BP2, GPM6BP3, GU182338.2, GU182339.6, GU182343.5, GU182351.11, GU182354.3, GU182358.3, HLA-DQB3, HLA-N, HPRT1P3, HSFY7P, HSFY8P, IGHD1-1, IGHD1-14, IGHD1-20, IGHD1-26, IGHD1-7, IGHD1OR15-1A, IGHD1OR15-1B, IGHD2-21,
IGHD2OR15-2A, IGHD2OR15-2B, IGHD3OR15-3A, IGHD3OR15-3B, IGHD4-11, IGHD4-17, IGHD4-23, IGHD4-4, IGHD4OR15-4A, IGHD4OR15-4B, IGHD5-12, IGHD5-18, IGHD5-24, IGHD5-5, IGHD5OR15-5A, IGHD5OR15-5B, IGHD6-13, IGHD6-19, IGHD6-25, IGHD6-6, IGHD7-27, IGHV1OR16-2, IGHVII-1-1, IGHVII-15-1, IGHVII-46-1
